MP_ABNORMAL_SKIN_ADNEXA_MORPHOLOGY
Mus musculus, MSigDB 2026.2.Mm, Mammalian Phenotype Ontology

any structural anomaly of the tissue or structures associated with or embedded in the skin such as hair and hair follicles, sweat glands, sebaceous glands and claws or nails

Exact source: MP:0010678

Members (1345):
Smc3, Ddr1, Gnaq, Sparc, Ap2a1, Pstpip2, Frrs1l, Krt71, Rhbdf2, Lmx1a, Slc24a3, Jak1, Ctc1, Cnot3, Cbl, Sec62, Tmem237, Xiap, Ass1, Drd2, Drc7, Ak4, Gt(ROSA)26Sor, Olfm1, Spink5,
Kitl, Brat1, Map1b, Trim45, Rspo2, Tgfb1, Ace2, Atp8a2, Vcp, Rps9, Usp19, Plxnb2, Bnc1, Aph1c, Fnip1, Trps1, Ctif, Krt10, 1700008O03Rik, Stat5b, Gcgr, Tasor2, Mlph, Atrn, Ctsj,
Cxcl17, Gtpbp10, Zc3h11a, Sh3bp2, Tmem147, Braf, Gtf2ird1, Mxra8, Bscl2, Ids, Nsun2, Nap1l5, Padi3, Casr, Rasal2, Dusp18, Dcaf15, Cd5l, Cftr, Wdr38, Pah, Ptch2, Ets2, Mfsd8, Rabggta,
Hlcs, Hyal3, Pbx1, Kdm4c, Dnah17, Ift88, Mcoln1, Asap3, Dapl1, Tbx19, Stag1, Mogat1, Col7a1, Mettl16, Mks1, Kdf1, Diaph1, Tyr, Polr2l, Hps3, Rela, Myo5a, Acsm2, Rag1, Lum,
Leprot, Polr2h, Slc24a5, Igfbp3, Rbms1, Prl, Pmel, Gucy2c, Sf3b3, Pomc, Pcsk2, Dnase1l2, Cacna1c, Dact2, Foxb1, Tbl1xr1, Snap23, Mapt, Prmt7, Hmgxb3, Pxdn, Crot, Atf4, Mpzl3, Banf1,
Pou3f4, G2e3, Actn4, E2f3, Atp2b3, Ppp1r12b, Ptpn6, Usf2, Sbk1, Caskin1, Prlr, Mpzl2, Csmd3, Cers4, B3glct, Sec61g, Fam167a, Pex3, Oca2, Tecrl, Dop1b, Spink1, Efemp1, Foxc1, Lepr,
Dst, Fam107b, Dnm1l, Tmem127, Adamts10, Hells, Sel1l3, mt-Rnr2, Tecpr2, Bckdk, Tbx3, Dock7, Prodh, Gnrhr, Raf1, Rpl38, 4930558K02Rik, Nme1, Dnah1, Barx2, Nadk2, Bdnf, 1810055G02Rik, Esr1, Anks4b,
Fgf10, Hps5, Alg9, Nog, Ficd, Anxa6, Mocs1, Tnks2, Fnta, Uqcrfs1, Rel, Rergl, Egfr, Plod2, Senp7, Pom121, Acacb, Ctsl, Fscn1, Mgrn1, Zswim5, Acp2, Rnf168, Dlx5, Aebp1,
Sox21, Krt76, Ercc1, Celsr1, Vcpkmt, Tmprss13, Hspb8, Nags, Igfbp7, Morc2a, Zc3h13, Srbd1, Igf2bp2, Mcm2, Rln3, Scn3b, Tal1, Pin1, Zfp36, Inhbb, Zc3h4, Rxra, Pdik1l, Corin, Dcp2,
Srcap, Plin2, Trank1, Gab1, Shh, Cdkal1, Sprn, Zfp395, Dram2, Itsn2, Gnas, Nxn, Flg, Kdm7a, Ptprf, Mmgt2, Cdk7, Krtap17-1, Fkbp4, Cdh3, Prss2, Pik3r1, Prss8, Gys2, Acer1,
Crcp, Ssr2, Vdr, Gramd2b, Esr2, Porcn, Tmt1b, Arpc4, Gjb6, Ctsc, Slitrk5, Csn2, Pde3b, Tesk2, Sharpin, Asprv1, Acd, Npy4r, Foxa1, Spag9, Fam83g, Brd2, Rtbdn, Mecp2, Fam227b,
Fabp5, Ash2l, Gorab, Hoxd13, Akt1, Mroh4, Gcdh, Unk, Psmb10, a, Sox18, Bmal1, Abcb6, Sgsh, Tmem163, Ebf1, Rab28, Enpp1, Liph, Carmil2, Il18rap, Ccnd1, Slc20a2, Pla2g4e, Chfr,
Tmem106b, Zbtb20, Agpat2, Kcnn2, Tm9sf4, Chchd3, Mir129-2, Runx2, Htra2, Chd2, Dok6, Cfap161, Fam83h, Cluh, Ddx55, Hps1, Bloc1s3, Tbrg1, Tgfa, Trex1, Actg2, Aga, Rbpms2, Slc35d1, Ntrk1,
Myo10, Lmx1b, Vps26c, Cby1, Eif3f, Marcks, Mysm1, Phb1, Arap3, Lyz2, Lactb2, Stat6, Mdp1, Edar, Cnr2, Frem2, Dele1, Krt31, Dlg4, Naa10, Sgip1, Dimt1, Wnt3a, Pcm1, Anpep,
Lncpint, Nt5dc2, Wdr6, Soat1, H13, Aktip, Esf1, Gpr173, Hsd3b6, Psph, Efemp2, Crebrf, Gtpbp4, Pgm1, C1qc, Vegfa, Mab21l1, Abcc6, Pts, Abca8a, Irag2, Zdhhc21, Ano8, Klhl5, Adat2,
Krt25, Elf5, Cyp26b1, Fgf20, Ticrr, Arhgap1, Oat, Phyhd1, Gpr161, Scaf8, Zfp605, Pepd, Idua, Zmpste24, Elovl3, Dsg1b, Timp3, Rassf9, Myl2, Sfn, Hormad2, Ldaf1, Cdc34, Ophn1, Dgat1,
Mybl1, Cdc123, Spink12, Cuzd1, Gak, Nacc1, Nedd4, 1600014C10Rik, Wdr12, Ggps1, Inhba, Ttc7b, Rnft1, Cspp1, Hpse, Wwtr1, Foxp3, Tnfrsf11a, Col1a1, Anapc13, Gprc6a, Vldlr, Dhx35, Clca1, Aph1a,
Supt7l, Lrrn3, L1cam, Ppfibp1, Asl, Wnt10a, Rassf8, Obp2b, Ndufs7, Slc6a19, Abca2, Cyp7b1, Hcfc1, Nek1, Vps37a, Pcbp2, Ctse, Nxnl2, Rex1bd, Trpv3, Ntn1, Card14, Slc13a4, Scd1, Krt23,
Sart1, Trpv1, Arpc5l, 4933402N03Rik, Atp11a, Golm1, Sgk3, Alk, Tnfsf11, Rad18, 4933434E20Rik, Hoxb8, Bag3, Csnk1g2, Cog6, Snrnp40, Prom2, Hps4, Ptpn11, Slc30a4, Itgb2, Skil, Htr2c, Ddx59, Ripk3,
Krt75, Pxmp2, Lrrc8a, Brca2, Tspan15, Hps6, Bap1, Aqp2, Lpgat1, Lama4, Hras, Lancl2, Gna11, Brca1, Pus1, Ahr, Tmc4, Appbp2, Tspyl1, Myo1b, Becn1, Pycr2, 2310011J03Rik, Acy1, Arf2,
Zfp512, Stmn3, Samd11, Drd1, Rpl7l1, Fst, Dguok, Eif3d, Nsdhl, Dhcr24, Tusc2, Irgm2, Itprid2, Slc44a1, Lrrc63, Bcl2, Pigl, Sdc3, Lurap1, Tg, Zfp438, Cdkn1a, Lep, Herc3, Tulp4,
Lrrc41, Ndufs4, Agbl1, Kmt2a, Fhit, Fbxo11, Tcea2, Adcy1, Terc, Zfp146, Luc7l, Ninj2, Slc4a1ap, Foxn1, Cgref1, Ube2b, Dync1li2, Gpr150, Mfge8, Hspd1, Stat5a, Ints7, Bace2, C7, Neo1,
Htatip2, Kiss1r, Hdac7, Gsto1, Ksr1, Neurl1a, Mir378a, Ehbp1l1, Gp6, Tars1, Ppp5c, Acadm, Mypn, Gpat4, Arcn1, Cd44, Pld4, Cidea, Hexim2, Pacrg, Sertad2, Ap1s2, Mrpl3, Uaca, Xpnpep1,
Trim39, Phf2, Tmem72, Ctsa, Fgf12, Pank4, Ube3a, Nucks1, Zfp711, Vdac3, AU040320, Bmp7, Qsox1, Zzef1, D430041D05Rik, Edem3, Igf1, Znhit1, Sis, Asb4, Tnfaip3, Ptbp2, Ntmt1, Pnn, Dsg3,
Slc52a3, Lif, Atp7b, Hectd1, Foxi3, Pou3f2, Pnliprp1, Dgat2l6, Ap3b1, Jchain, Dbnl, Pdzk1, Mapk15, Snx33, Arid4a, Cyp19a1, B9d2, Angptl2, Pot1b, Afap1, Mrtfa, Ostm1, Far2, Sh3kbp1, Adamts17,
Mir31, Lbh, Tpbgl, Cebpd, Rab3il1, Erg, Cimap1d, Sema4c, Ppara, Stx6, Heph, Agap2, Il6, Arb2a, Nedd1, Zdhhc13, Il33, Adarb2, Ap1ar, Pdia3, Pax3, Rbm6, Stim1, Snx21, Mkln1,
Eef1b2, Pcdh1, Pfas, Sirt7, Rap2b, Atr, Stxbp5l, Pdzd8, Nrg3, Nfkb1, Epg5, Tyrp1, Ap4e1, Trp63, Cyb561, Hoxc13, Mprip, Myo9a, Itpr3, Tk2, Ctso, Trim13, Actrt3, Adamts3, Cabp2,
Gk5, Rack1, Zcchc17, Cbx7, Scd2, Crim1, Snx5, Apeh, Fam222a, Kynu, Sik3, Aldh18a1, Rcc2, Gramd1b, Utp20, Zc3h7a, Pgr, Ecsit, Ins2, Foxq1, Slc7a11, Mon2, Rab1a, Clcn1, Gja1,
Tmem79, Atp5f1b, Lgr4, Zic2, 1700020A23Rik, Cchcr1, Furin, Terf2ip, Lhx2, Afap1l2, Hnrnph2, Xpc, Rag2, Mcoln3, Rab24, Lipe, Mapk8, Prickle1, Apof, Coro2b, Pole4, Tubb2a, Nfkbiz, Cir1, 4930453N24Rik,
Pon3, Lypd3, Zfp462, Lpin1, Cebpb, Plxnb3, Dnaaf1, Net1, Mvk, Gata5, Ogfrl1, Eml1, Timmdc1, Ubiad1, Erbb3, Sox2, Ldlr, Ttc7, Ccdc92, Ap3d1, Fa2h, Mybphl, Chic2, Sp6, Mta2,
Otog, Hif1an, Slit2, Cabp1, Cask, Cfap53, Lrp4, Kifbp, Eed, Cib3, Ttc9, Pde6a, Syngr2, Osmr, Mir100, Scg5, Grhl1, Irf2, Vps33a, Fbln5, Atxn7l3, C1qtnf1, Ednra, Tfec, Lbr,
Ruvbl2, Edn3, Tet1, Ccr10, Il2rb, Itga2, Itgb6, Mir205, Twist1, Pmpca, Kl, Dlx6, Naxd, Prg2, Dsp, Thra, Pnpla7, Prf1, Tbx15, Ckb, Sptssb, Gcnt7, Bcl2a1a, Lyst, Csn1s1,
Slc5a7, Dph6, Sec63, En1, Atp2b1, Eif3c, Cst6, Polg, Col19a1, Foxj3, Hat1, Krt90, Chst8, Lamtor5, Recql4, Adamtsl4, Alg1, Rps19, Fbn2, Cav1, Pzp, Cldn1, Sirt2, Ncoa1, Krt4,
Crb2, Adamts20, Nrg1, Trmt10b, Spatc1, Apex2, Mtmr6, Sh3pxd2a, Sptbn1, Phactr1, Plg, Areg, Chmp7, Shank1, Mthfr, Kctd19, Sox10, Hoxc6, Sbspon, Cdh12, Thrsp, Kit, Pygo2, Mpv17, Pbx4,
Loricrin, Lztfl1, St6galnac3, Bex2, Trip13, Lrig1, Slc5a5, Slc39a10, Klf16, Cdkn2c, Ets1, Cdc23, Mvd, Smoc2, Bloc1s4, Ncoa6, Tuba8, Cidec, Rb1, Mrgprg, Pax6, Eda, Mocs2, Lipi, Axdnd1,
Fmo5, Atp2a2, Arid2, Ar, Gip, Krt33a, Pds5a, Gm5544, Socs5, Ash1l, Mc1r, Csf2, Dsg4, Cep19, Klhl32, Usp53, Sik2, G3bp1, Tbc1d20, Col5a3, Ppp1r13l, Clec3a, Heatr4, Rnf34, Vangl1,
Il6st, Maf1, Csf1r, Atg16l1, Tmie, Nhlh2, Fam120c, Bend3, Dgat2, Dbn1, Eng, Rps7, Bcat2, Gls2, Ano7, Casz1, Gulo, Slc15a1, Gsta4, Mon1b, Fign, Brd3, Dsg2, Gal, Sgta,
Cop1, Xdh, Pkmyt1, Arv1, Lmna, Prss53, Szt2, Cldn13, Pptc7, Ten1, Lef1, Ppa1, Saxo4, Fastkd2, Wdr81, Fgf5, Tmem33, Zfp706, Psg26, Cc2d2a, Efnb1, Sirt6, Timm23, Oxt, Gsdma3,
Sufu, Ewsr1, Cyp4f14, Polb, Spta1, Col4a2, Fig4, Safb2, Magoh, Gpatch4, Taco1, Col5a2, Gsto2, Fam24b, Smtn, Tsnax, Setd5, Mfsd12, Hsd11b1, Utp4, Stx19, Irf6, Bloc1s6, Reln, Vwa5a,
Degs1, Bub1b, Sh3pxd2b, Zfp746, Lats1, Neurl2, Smg9, Cdk5rap2, Fzd6, Zfp52, U2af1, Myom2, Bhlha15, Aifm1, Cystm1, Tedc2, Kcnj11, E2f5, Sbno1, Ikbkg, Ncln, E2f2, Ryr1, Hnf1a, Prmt3,
Pkp3, Alg8, Srsf4, Mgme1, Slc6a20b, Gpr34, Atm, Id2, Il13, Slain2, Ascl4, Btn1a1, Otc, Srsf5, Cited1, Lipa, Ripk4, Gatm, D5Ertd579e, Snrk, Slc46a3, Nacc2, Col17a1, Fer1l4, Mmaa,
Phkb, Coro1c, Bloc1s5, Gsn, Nup153, Clps, Lmod3, Rln1, Papolg, Ecpas, Igf1r, Prr9, Slc30a2, Sod1, Dusp7, Tspan13, Gli2, Fndc3b, Twist2, Tent5c, Bpifb6, Slc52a2, Gli3, Ngf, Chuk,
Cyfip2, Lpo, Cacna1a, Ngfr, Cotl1, Ptch1, Slc27a4, Alx4, Dnajb2, Sra1, Bmf, Sp5, Cbs, Fgfr2, Gata3, Ide, Slc39a2, Ddx39a, Abcd3, Chp1, Cyp7a1, Hr, Pcbp3, Tnrc6c, Ankle1,
Cast, Trp53, Emc4, Kctd17, Ccdc184, Brd7, Foxe1, Gabbr1, Zbtb8os, Rabl2, Ddx17, St14, Med12l, Baiap2, Fgf7, Fzd4, Mcub, Nt5dc1, Pcbd1, Pparg, Pdpn, Traf6, Bcl2l11, Arhgef33, Rxfp1,
Rab38, Fancl, Runx3, Slc45a4, Ednrb, Kmt2b, Atp9b, Tubgcp4, Sqstm1, Icam5, Itpa, Prss56, Fcrla, Aars1, Plcd1, Fyttd1, Slc45a2, Awat2, Dbi, Fbn1, Golt1b, Relb, Xylt1, Frmd3, Obp2a,
Csf1, Tmeff1, Smarcb1, Tmem175, Zfp469, Snai2, Smarcd3, Ercc2, Plac8, Taok3, Pdx1, Cracd, Hs1bp3, Cd109, Krt35, Cux1, Mitf, Tmprss6, Gipc2, Smoc1, Gpc3, Bltp2, Mbd5, Edaradd, Prkn,
Lrp6, Vstm4, Krt27, Klk15, Dsc1, Tnf, Sdc2, Rps21, Pdyn, Rpgrip1l, Csn3, Mlana, Krt17, Jam3, Bms1, Mtfmt, Bola2, Atg7, Trib1, Ccdc3, Rprd2, Adam17, Slc46a1, Prokr2, Lao1,
Fas, Mical3, Tuft1, Cdc42ep5, Mmp14, Tm9sf3, Eml4, Mturn, Kdm5b, Xxylt1, Bsx, Slc41a2, Rspo1, Npat, Tmem131, Vamp3, Robo1, St7, Ggt1, Coq9, Samd4, Acadsb, Naglu, Tspan11, Steap4,
2510009E07Rik, Palmd, Ighmbp2, Ppard, Dct, Ncoa3, Sema3f, Per2, Duoxa2, Tbx10, Wfdc18, Lrig2, Cpb2, Trappc9, Tbk1, Pfkl, Csgalnact1, Erp44, Nexmif, Orai1, Ebp, Sirt1, Nol9, Adamts2, Btd,
Clrn1, Lama5, Acvr1b, Mtdh, Apoe, Tpp2, Fras1, Mpv17l2, Maea, Insig1, Tpcn2, Src, Zeb1, Hephl1, Rpl24, Prdm14, Sdr42e1, Mplkip, Aprt, Rigi, Sav1, Fbxo10, Il4, Tmem178b, Awat1,
Mbtps1, Lalba, Vac14, Apc, Rxylt1, Brip1, Tgm3, Oas2, Cep350, Cd34, Dop1a, Smad3, Ccne1, Tgfb1i1, Msx2, Zfp831, Ppp2r5a, Neat1, Chtop, Prlh, Vezt, Prrc2c, Tom1l2, Lrrk2, Rlbp1,
Snap25, Mc5r, Usp39, Ctnnb1, Med1, Has3, Alkal2, Trappc6a, Prkcz, Leng8, Atp7a, Afg1l, Rora, Wap, Pgf, Dtnbp1, Clcn7, Ovol1, Otogl, Pkp1, Tmem150b, Snx15, Endog, Slc35c1, Ift27,
Dse, Sult1a1, Kdm5c, Etv4, Ntrk2, Dhx38, Yeats2, Riiad1, Rtp4, Baz2b, Fbxw20, Tbc1d30, Itgb4, Hprt1, Map3k14, Nos2, Serpine1, Mir193b, Rgn, Scarf1, Smarcad1, Slc8b1, Rab27a, Arpc2, Hmga2,
Cnot6l, Zfp157, Polr1c, Ptprk, Klhl24, Ppfia1, Nfkb2, Arhgap5, Apmap, Triobp, Plin1, B4galt1, Itpkb, Cdsn, Arhgap31, Alkbh1, Irx6, Cisd2, Tubb4b, Pitx1
